apical plasma membrane
Mus musculus, miEAA, miRPathDB GO Cellular component mature

microRNAs (1):
- mmu-miR-3074-1-3p
